# stratum pyramidale of rostral CA2

Organism: Homo sapiens
Source: Harmonizome dataset Allen Brain Atlas Prenatal Human Brain Tissue Gene Expression Profiles
Set type: tissue
Association: gene-tissue associations by differential expression of gene across tissues
Measurement: gene expression by microarray

High expression (1639):
CD99L2, GPR50, TIMM29, MRPL52, CEP85, KLK7, PSMA6, SUB1, MIGA2, ST18, SRD5A3, HTR4, DNAJC19, PHTF2, SCP2D1, DCD, TRIM17, DGKE, AGAP2, PPP1R13B, TATDN3, CEBPG, TMEM126B, NECTIN3, MORC1,
CACYBP, ZNF584, SGCG, KCNIP2, ALB, TNK1, COX7C, SPINK1, NKX2-6, PPP4R4, LAIR2, RNF212, HYCC1, TSPAN19, RAD9B, HMBS, PTHLH, TCTA, LOC283683, DMGDH, CT47A3, DOCK4, SLIRP, MKKS, PDE6H,
MRPS18C, GSAP, YJEFN3, CEP164, RAB26, FPGS, MSH3, TNNC1, MEP1A, CCDC196, SMR3B, HDHD3, SEMA4B, SMIM43, DCAF17, HINT1, ATE1, DCDC1, ADAM11, CGB2, FOXN3-AS2, PNMA2, FAM174C, NOP56P2, GYG2,
PLAAT5, SLC2A14, ANKRD30BL, SI, NRAS, SLC25A32, LSM3, HSD11B1, LOH12CR2, BAAT, TSLIG3B, CDIPTOSP, SEC11C, SLC67A2, SCN11A, LOC729722, ST20-AS1, SPATA2, MAGEC1, TRPC1, C11orf65, PRR23A, NHERF4, TLL2, F7,
BLOC1S2, PPDPFL, TMEM182, SLC22A4, METTL5, SLC4A5, LINC00301, SHOC2, COMMD5, IPPK, FAM8A1, BNC1, AKR1E2, HIGD1A, TSPAN8, SLC39A14, ZNF667, RAB11B, ILDR2, FFAR3, DMAC1, NAA11, ALPK1, CHN1, PAGE4,
RASAL1, SMIM14, FAM162A, CFLAR, COPS4, ZNF233, MTLN, NIPSNAP3A, DNAL1, KLHL2, COX7B2, ACTR3C, RBBP7, NOX1, PTPDC1, UQCRQ, SLC26A6, ICAM5, PRLR, ZKSCAN4, EID3, MMP12, TFDP1, VHL, DYNLT3,
PRR15, MGAT4C, PRKAG2, ZNF184, TANGO6, SELENOI, GEMIN8P4, NDUFB1, HYKK, ZNF782, AHR, RUSC1-AS1, CAMSAP2, HLA-DQA2, LINC00668, KCNN1, SRA1, MAL2, MYH8, DDX42, GLRX, ST7-OT3, EMC9, MAP2K4, WASHC3,
PPARGC1B, CARNMT1, FAM174A, ASPRV1, COX7A2, ACTR3, BOLL, DNAJC25-GNG10, OR2T8, RBBP5, KCNT2, ARV1, CUBN, TBX19, BPNT2, POPDC3, HINT3, CEP15, SLC25A31, PTGR1, PTGFR, IL5RA, NDUFB2, CRACDL, LATS2,
AOPEP, L1CAM, NCF1C, KRTAP10-3, SLC41A2, TAF9, CLCA1, NDUFB3, NDUFAB1, ANKRD30BP2, LRTM3, TIMM8B, IMPG2, DDB2, PLPPR4, NIT2, RBM46, SLC17A7, ZNF658, CLPS, ARHGEF33, PLPPR2, CCDC110, STRAP, NIPSNAP3B,
TECTB, PTK2B, CYB5D1, COX7B, PPCS, DUSP5, PROS1, GALNT5, RGS21, MDH1, PPARG, GOLGA7B, COPS5, POLN, HCG27, CACNB1, METTL22, NANS, SCRN3, SCHIP1, NDUFA5, THAP9, DMRT1, RBM11, NUDT16L1,
RGS14, SPMIP10, SNCA, HMGXB3, LOC284825, RARS1, MAIP1, PTP4A2, KTN1-AS1, XK, ATP8A1, RTP2, GUF1, COXFA4, HAND2, ODAD3, B3GALNT2, CPD, ASNS, FAM163A, TBPL1, AGPAT1, RIN2, PRMT9, DNAJC15,
PIK3R6, CADM4, CHMP1A, ZNF776, SLC3A1, SLC51A, C1orf116, NUDT22, ZNF717, PTAR1, SEC61B, VPS33A, ZYG11B, ZNF302, ATP5MJ, DCPH1, SPAM1, PCSK1, BEX1, NUDT18, PCOLCE2, ZNF846, GNRHR2, EOGT, PPP1R13L,
DCAF11, CISD2, NUDT6, ELK3, ATP5PB, OR2T33, SENP1, TMEM106B, EMX2OS, UBE3C, CDK17, TMEM126A, DEUP1, FPR3, LDHA, TRNT1, GPR162, GAL3ST2, AADAT, PARD6G-AS1, SLC4A10, DCUN1D5, COL24A1, ABCA17P, GPR26,
CGA, FGD4, SLC51B, ATG5, MNX1-AS1, FBXO47, SULT1A1, CDC37L1, MT4, CNST, ITGA4, MANSC1, NAPG, ADAMTS2, SPDYA, OSTM1, NUPR2, ZNF546, APLF, ZNF672, AMN1, CEP104, C12orf42, ANKRD29, LINC01549,
NDUFS1, PIN1P1, MRPS21, VXN, FCRL3, TSLIG1, TAF13, NRIP3, METTL6, B3GAT2, HSPA14, MEGF11, ARMC9, CFAP141, OR2K2, MISO1, SORT1, GKN2, LMOD2, CCNJL, FHL5, RAPGEF5, EGF, RAVER2, ZNF621,
PIGL, AKAP19, KIT, ABRACL, GRP, DNAJC6, PTPA, B4GALT6, S100P, HOXB6, CPO, AGPS, TRIM23, MAP10, ZNRF2P1, CROT, CLRN3, PRADC1, ZNF563, LYPD6B, SMIM29, UBE2K, POLR2F, THEMIS, BORCS7,
OR9Q2, MZT1, PRUNE2, ZSCAN1, ARMCX5, GOLGA6C, SDHC, ST6GALNAC4, AK5, CCR6, APOOL, HLA-DMB, AKAP11, ATP5MC3, PGAP6, PAPLN, SYT9, CD96, EIF3J, ADCY10, NIM1K, IMPA1, DPY19L2P2, FASTKD2, OR5T2,
MIER3, OR4C11, SIRPG, C11orf40, ACSL1, TBC1D12, UGT2A3, PLXNA1, PRNP, NDUFS5, FAM131C, MRPS6, IL18R1, TRMT2B, SEPTIN7P9, POLR2K, TEX12, BCAS4, GPR151, SRP19, FBP2, SYN2, HLA-DRB5, ZNG1A, IL26,
VILL, CBX6, LINC02877, LOC401131, OTUD5, UCHL3, TIMM17A, KCNAB1, SLFN13, RBX1, TRAPPC3L, TMEM70, PHACTR2, ZNF215, PKD1P1, CCDC85B, LAYN, PP12613, ARMC10, SIKE1, MICB, TBC1D8B, TRIM8, SLC16A14, RNF14,
SSC5D, RAP1B, HHIP-AS1, SOHLH2, STARD4, ACTL8, CALM3, LOC442113, ENY2, KCTD4, SUSD2, CDKL1, MRPL37, ANKRD16, ZNF540, CSN1S2AP, CCDC157, TM7SF3, AOC2, HAX1, ATP2A2, BTBD8, NDUFAF4, CCZ1B, AQP3,
LIN28B, TMEM50B, ZFPM2, CASR, ARF4, GOLGA8IP, ARHGAP22, ZCCHC12, TXNDC9, LINC00615, OXCT1, WSCD2, COX16, LOC155060, PAEP, LSM10, XIRP2, STXBP3, TSLIG3A, FAM131A, PNPLA4, ZBED4, RPS6KA6, SMIM8, DUSP9,
TMEM38B, SHISA6, ARMC7, ZNF682, DNAJC2, STAMBPL1, DEF8, TAF7, RFX7, CCT4, AGXT2, AMPH, LINC01191, SLC43A2, SERPINF1, N4BP1, FCRLB, GPD2, ZNF441, MAGEE1, CCNB3, TESC, TMEM215, ANKRD30B, TBCA,
TIMCCP1, CRLS1, YIPF7, NAPB, FLRT3, CDK20, ZNF542P, TMOD2, KDM7A-DT, SLC24A3, CXCL13, DGKG, C4orf33, LNX2, GREB1L, ANO10, DGKB, SLC7A4, FOSL2, DMXL2, GTF2E1, DPY19L2P4, HEATR4, ST8SIA3, HOXB13,
PPP2R3C, OGFRL1, TTC39C, NME7, COMP, LOC728100, BORCS6, RAB41, TEF, CEMP1, MAP7, TNFRSF17, GUCA1A, UBXN8, RAB37, PCDH1, ZFAND6, MAPDA, MIR7-3HG, MAN1B1, SFRP5, GHSR, LOC440434, ATP6V0B, CCNP,
TUB, MSANTD2, ADIPOR2, AIFM1, MOB4, CPZ, GABRA6, MMP9, MEX3C, GFER, GSKIP, MFSD6, MRPS28, COL6A6, KRT78, CAV1, MPZL1, CASD1, UQCRFS1, RELCH, TSPAN18, SLC25A40, MRPS35, CLTC, C16orf95,
OTUD6B, NCOA7, C22orf39, OSR1, VAPB, DNAJB13, SVOP, WDR91, YARS2, MAGEH1, MARCHF1, CYB5R1, PNO1, GNS, PSMB5, TYW1, PANK3, DCAF8L1, FAM43A, SHTN1, GDAP1, PDHA1, UQCC5, ESX1, SMPD5,
HTR7P1, DSG2, CPNE8, PASD1, VPS13A, PTGER4, ZNF780B, B9D1, ZNF189, TPSG1, TTLL8, EHD3, PRKCE, IGSF10, SULT1A2, NOCT, DPY19L3, HSD17B12, BTC, ADAM32, OXLD1, GZMB, SYCE1, LRP12, APP,
TRADD, FAM216B, LIM2, FSTL5, ADAMTS10, PSTPIP1, SCGB2A1, LOC728673, PCDH20, ATP5MK, DYTN, FKBP4, ORC5, SNX13, RASGRF2, THEMIS2, CAPZA2, UBFD1, PACC1, FGF17, MTMR6, FDX2, GCAT, MRPL1, EIF5A2,
STK16, VIT, YKT6, CHRM5, PSMC6, OR4K1, SUSD1, MRPS14, BEX5, CAV2, CAMK1G, SERAC1, SAMD15, LEMD3, FBXO15, LRAT, SSMEM1, UQCR11, SNRNP25, PGAM5, LIN7A, MTIF3, CADPS2, BDNF, GP1BA,
HPCA, TDRD9, STIM1, FAM201B, MRPL32, OR1I1, TMEM141, TIPE3, BBS5, PEX7, CCNF, AHI1, NPTX1, VWA8, PEDS1, DNAJC12, BNIPL, SYTL5, SNAP25, RTN2, PIGK, STX17-AS1, TAS2R1, ZNG1E, TAF9B,
UROS, CAMK2A, PAQR9, PDHB, TRMU, PKP2, MBOAT7, LOC100288911, SERTM1, PIN1, HLA-DPB1, SLC14A2, ATF5, XYLT1, SPRYD4, TXNDC17, LHFPL1, PDYN, TNFSF4, ZBTB8OSP1, NR3C2, FN3K, PHOSPHO2, ASB1, HS6ST3,
LYPLAL1, TP63, SLC13A1, MPV17L, CDK15, SEMA3E, KRT32, TIRAP, DPY30, CCNH, GABRA5, CARTPT, NOG, HDDC2, LMOD3, ARPC3, GDA, SCAND3, PTPRG, SPATA31G1, DAW1, CPE, OR6B3, VSX2, NEBL-AS1,
TMEM167A, RIIAD1, MECR, ARL6, TRPC7, ST6GALNAC5, WASHC2C, IPO11, ZMYM6, LOC644135, HTR3A, MRPL24, ADAT2, PSMD12, ACYP1, DHRS2, DACH2, PCTP, GPR84, PRO2012, SLC33A2, EPHA4, DPYS, TAS2R20, PTPRA,
METRNL, TREML2, CFAP95, PPM1E, OXR1, COL25A1, DUSP12, ZNHIT3, TRMT1L, ARRDC2, RASL11A, FBXO3, BHMT, ARHGAP10, CCIN, SUSD4, TTC39B, ZNF37A, PTPN1, LARP6, GGCT, KCNA1, SCN2B, LRRC9, CCDC6,
DOK2, CHODL, CDHR3, DZIP3, AK4, NPTXR, SSR4P1, ATP5IF1, CCDC62, FAM174B, INTS11, OR10J3, ZNF445, PRODH, CLIP4, MRPL46, RIMKLA, ANTKMT, PSMA3, PPP3CA, CFAP36, KRT222, DYNLL1, DCDC2, STUM,
CLXN, SEZ6L, CHSY3, BBS7, LOC729739, FAM177A1, CHLSN, UNC5CL, IDS, HLA-DPB2, ETFRF1, CLMN, NDUFA1, SMIM10L2B, DRD1, MRPL47, COPS6, P4HA2, DNAJB4, SLC18B1, FGF5, TMC5, TMCO2, RMDN1, MCF2,
ERCC6, THBS4, WDFY3, SULF2, ACOT8, SLC36A4, VPS39, OR56A5, VSTM4, MDP1, GLRX2, NUFIP2, DCAF15, SH3BGRL, KCNH4, NMRK1, ITPKA, SH3BGRL2, ZNF837, OPRK1, ADARB1, VSTM1, MLF1, VPS53, PRAME,
CCDC169, CPNE4, DCUN1D1, GNG10, RPS19BP1, IPO8, LANCL3, UQCC6, SUCLA2, ATAD1, FKBP3, LGALS8-AS1, SH3RF1, SQLE, HOMER1, MAPK8, KRT85, NDFIP2, TMEM82, USP32P2, NDUFA9, ANKDD1A, TMEM233, MSX2P1, ZW10,
STXBP5L, GTPBP4, UBL3, SELENOW, PYCR3, FAM209B, CPLANE2, RRAS2, LINC01554, KLHL3, TMEM43, SLC25A36, SULT1A4, LOC389831, NAA25, NCKAP1, CAV3, SCCPDH, MORN2, SLIT3, PLSCR4, CPA6, GPA33, PM20D2, CYP2J2,
GRK3, FBXL8, GYS2, MUC5AC, SMIM30, TEX13B, NPY2R, LCN15, PGPEP1L, PRRG1, APOLD1, LINC02873, LINC01346, GPN3, GALNT7, TOMM40L, ATP6V1A, FAM114A2, STK38L, NME5, RPE, CCDC39, MRPL19, NELL1, ETV1,
CLHC1, MOV10L1, CDC50A, SPATA6L, CLCN2, RELB, RFK, HSPE1, MAST3, ANKRD39, APRG1, MAP4K2, DZANK1, TRAPPC10, LY6H, HOXB9, SH3BGR, LOC100049716, SMG1P5, PSPC1, NRP1, LYRM2, CCDC181, ATR, DNAJA2,
MRPS23, YWHAB, NOP9, TAFA2, AMACR, UCHL5, GDPD1, RASGEF1A, MRPL15, GADD45GIP1, PDK1, SGIP1, ASPG, AKAIN1, TMEM74, TAX1BP1, ARMC10P1, FAM3A, HSPH1, KLRG1, HNRNPLL, STEAP1, EXOC3L4, ZNF484, GPATCH2,
HPSE2, SERF1A, LOC730098, ZNF454, FAM86B3P, TPTE2P3, TPCN2, RWDD2B, PSME3, THAP5, MYCNOS, PFKFB3, CCNK, C11orf97, USP29, LYSMD2, CST6, FNDC3B, NEIL2, C10orf88, GTF2F2, SEC24C, ARL17B, RGS8, GLT1D1,
PPP1R42, ENTPD2, GFOD1, HDHD5, CHRNE, CALB1, TMCO4, CCT5, R3HCC1, TMEM161B, LOC646976, ACTR6, RBP4, SELENOM, IGFL2, LHX3, GRIPAP1, THEM6, DPT, APOBR, CSRP3, TERF1, BOLA2, APOB, OSBPL11,
ATP5MF, BLZF1, GLRX5, GRIK4, DMXL1, DONSON, DNM1L, BIRC3, THOC7, CALY, ALDH1L2, ZBBX, BMS1P12, JMJD4, ARFGEF1, LINC00442, ZNF876P, TRUB1, TBC1D19, OXCT2, SNRK, IDH3A, NBL1, FAM47B, GUCY2C,
EPN1, DENND10, CTSA, PRR34, ATG2B, LAMTOR1, S100A10, ACYP2, H4C3, RXRG, LANCL1, HHIP, TPRG1L, ZC3H15, B3GALNT1, C1orf198, ARHGDIA, HSPA4, LOC729973, POLR3K, SPIN2B, NANP, ATP10A, MCU, NEU3,
TBC1D7, ACOT4, PWWP3B, NECAB1, CYB5D2, KBTBD6, SRPRB, KDM8, OR10R2, LOC729732, ERICH3, PFDN1, KALRN, PAQR7, GLO1, LONRF1, ETFDH, RNF183, SERF1B, CCDC30, NAAA, TFB1M, RAB5IF, ARSK, EGR2,
HOOK1, ZPBP2, FABP6, DLAT, CLSTN2, GABRA2, MRPL49, TIMMDC1, FAR2, LIN28A, SOST, SLC38A7, NALF1, DLEC1, SMARCA1, IFT74, PADI2, COX6C, ETFA, FOXO1, SIRT5, KLB, TBC1D15, SHISA2, BBIP1,
NRG4, ATP5PD, ABCA13, DNAH12, HRH1, MFAP3L, PLD6, MAOA, MPO, UBE2W, MESTIT1, MGMT, LOC93622, LOC727916, TXNL4A, DNAJB2, MRPS33, ADAMTS3, TSNAXIP1, WDR12, ZCCHC18, KCNH3, FLJ38576, CFAP276, SENP5,
RWDD2A, TTPAL, RASEF, CYP4F11, NMNAT1, IGF2R, YIPF4, PPIP5K1, POU5F2, ACTRT2, ZNF444, FLJ32154, ARPC2, NCCRP1, ALDOB, EDIL3, SERPINA1, BTBD1, UBE2H, ACAA1, MTX2, SIPA1L1, ARPC1A, DNAH5, ARHGAP28,
ENOPH1, ATP8A2, SIM2, UCP2, LRIT1, LOC728819, MFSD12, HSPA9, UBR3, FXN, ZNF267, LILRP2, KLHL5, ZFAT, PCF11, ZNF461, SEL1L2, ST8SIA4, GABRG1, UHMK1, SPTLC1, SERPINI2, CDADC1, ARL15, CAMK1D,
SRSF6, ZDHHC23, PPP1R27, IL1RAP, SLC39A3, TRMT44, AGRP, PDS5A, TK2, FAM153A, LYPD8, HTR2C, NLGN1, WASF1, SIDT1, OR2AK2, TSPAN16, PPAT, RTN4, RAB39B, ITGA10, SFTPD, HSP90AA1, RYR2, ARL3,
ITLN2, MRPS16, YBX2, TEKT1, LOC100129484, SDHCP2, KCTD16, CENPVL1, DIO3, ODF4, SPA17, RPLP0, PLCB1, POMGNT2, MAPKAPK5-AS1, LYRM7, MSRB2, USF1, DUSP4, CPSF6, UGGT1, KCNQ5, ARHGEF3, DNAH9, PABPC5,
KCNC1, SLC22A16, ARHGDIG, DCAF4, OCEL1, HOXB-AS3, NEK10, RXFP4, PYGB, FAM209A, TSNAX, EEF1E1, SLC22A3, ZNF518A, DMBT1, DOCK9, RBAK, GBA1, NDUFAF5, DNAJC3-DT, LYRM9, CRADD, EFR3B, CTAGE1, TRIM50,
DNAJA4, FGF7P6, PTPRE, TTR, NAB2, LRRN4CL, PIGP, JAKMIP3, SH3GL1, PKP1, OR2T2, PDZD11, PPP3R1, RALB, ENPP5, NPR3, CCDC102B, CYSRT1, DISC1, PHLDB3, NALCN, CUL4B, MXRA5, IFT70B, CCDC13,
UFM1, PLA2G4C, CD163L1, IGFBP1, KGD4, BICRA, ANKS1B, HEXIM2, PCYT1A, LGMN, NDUFA12, TSTD1, NEUROD1, MRPL3, FERRY3, BBLN, BGN, PPIAL4G, RNF182, NDUFA8, SNX12, FKBP1B, CCT2, DNAJC16, FAIM,
CCP110, EMC6, CNOT11, RWDD3, ZNF202, USP14, FZD7, LOC100270746, POLM, ATF7, SLC17A5, MED21, CSMD1, RBBP8NL, IRS2, TMEM272, OSCP1, NRN1L, DTD2, SPANXD, KRAS, LOC400099, PHF1, FREM1, OPCML,
LRRC18, RAP2B, ABHD13, SIGIRR, LOC100133211, RNF40, TUBE1, ZCCHC17, DHX58, ADAMTSL5, B3GNT2, TEKT5, PGLYRP4, MRPL39, SSX5, KLF9, BRI3BP, SPOCK1, CRACR2A, HNMT, TMTC1, MSH4, ARHGEF37, PRMT2IP, CDIPT,
PLB1, CALHM6, CREG1, PPOX, TXNRD2, TFB2M, RAB6B, PPY2P, MGST3, ENTREP2, LYPD1, PWWP2B, PLD2, MICU3, VIPR1, SNAP91, C22orf15, SPACA6, MCRIP1, TUSC2, PCYOX1, DNAAF11, INPP4A, TECPR1, RPAP3,
BRCC3, RNF121, TNS4, SIDT2, LOC100288929, RGS9BP, EFR3A, SLC2A3P1, MCEE, FAM78B, ARHGEF4, CDC40, KIF3A, KLHL12, LRRC43, NFU1, GFRA1, RGS4, ZBP1, MTHFD2, ZMAT2, SLC35E3, POMT1, CELF4, KIAA1143,
NAP1L5, LOC729164, MFSD11, L2HGDH, SMKR1, LRPAP1, PGK1, PDCD5, FBXL4, FSCN1, SPIN4, UAP1, CERKL, SEH1L, GPR155, CREG2, ZNF544, ARL14, CFAP206, CDH9, LINC00654, SPANXA1, HSPA4L, ZMYM2, POU4F2,
DGKZ, TMEM232, KIAA0232, CUL4A, SMIM3, CPNE6, FECH, HBEGF, KLK1, ACVR1C, MYH10, GABRR1, VBP1, ARMC3, OR8K1, KRTAP6-3, TLX1NB, PNMA1, SLC25A14, LACC1, SPICE1, PIGX, COG8, TMEM196, FAM106A,
KIF9, HDX, TRO, ODF2L, SGTB, CEND1, HLA-DOA, SULT2B1, SH2D2A, SNX25, RGP1, RBM15, VWDE, BLTP3B, NAV3, ASPHD1, TUSC3, BEGAIN, RBM27, CDX4, CCDC34, IFT70A, KCNE2, PIK3CA, C1DP3,
TRDN, DNPEP, KCNU1, ZNF385B, KCTD3, MARVELD1, IL17B, ARMC8, F2RL3, AFAP1L2, COPS9, DLD, HPF1, PNPLA7, MYLK4, KRABD1, NDUFAF6, MRPS12, CIMAP1C, USP32P1, LOC389834, TIMM10B, TMEM59L, TAC1, FLJ40712,
PLXDC1, MAP3K8, RESP18, WNK4, PPP1CB, MAPK8IP1, MAGEL2, FCGR3B, ZSWIM7, DYNC1LI1, CYB5R2, ECHDC1, VAMP1, FBF1, SRSF12, MAP2K1, SPESP1, RAB11FIP5, CYP26B1, BDH1, RAD52, OR2Y1, COMMD8, FAM149A, DNAI3,
PIP4P2, C5orf58, LINC00896, GEMIN2, HSFY1, LINC00598, DKK3, CHRM1, MAOB, C1QTNF2, APAF1, NKIRAS1, FAR1, NEXMIF
